# negative regulation of transcription by RNA polymerase I

Organism: Rattus norvegicus
Source: Gene Ontology annotations
Aspect: biological process
Evidence codes: IEA electronic annotation; ISO sequence orthology; ISS sequence or structural similarity

Any process that stops, prevents, or reduces the frequency, rate or extent of transcription mediated by RNA polymerase I.

Genes annotated directly (5):
- Flna (filamin A): involved in, IEA; ISO
- Crebbp (CREB binding lysine acetyltransferase): involved in, ISS; ISO
- Maf1 (MAF1 negative regulator of RNA polymerase III): involved in, IEA; ISO
- Baz2a (bromodomain adjacent to zinc finger domain, 2A): involved in, ISO
- Smarca5 (SNF2 related chromatin remodeling ATPase 5): involved in, IEA; ISO

Further genes annotated to more specific terms (4):
- Dedd (death effector domain-containing)
- Macroh2a1 (macroH2A.1 histone)
- Macroh2a2 (macroH2A.2 histone)
- Nop53 (NOP53 ribosome biogenesis factor)

Identifier: GO:0016479
Synonyms: down regulation of transcription from RNA polymerase I promoter; down-regulation of transcription from RNA polymerase I promoter; downregulation of transcription from RNA polymerase I promoter; negative regulation of transcription from Pol I promoter; negative regulation of transcription from RNA polymerase I promoter
Parent terms: is a regulation of transcription by RNA polymerase I; is a negative regulation of DNA-templated transcription
Regulates: negatively regulates transcription by RNA polymerase I
Child terms with annotated genes: negative regulation of transcription of nucleolar large rRNA by RNA polymerase I (5)
